Disease: juvenile polyposis-hereditary hemorrhagic telangiectasia syndrome
Species: Xenopus tropicalis
Database: Alliance of Genome Resources disease annotations
Description: A syndrome characterized by hamartomatous polyps in the gastrointestinal tract, telangiectases of the skin, and oral and nasal mucosa, epistaxis, and arteriovenous malformations of the lungs, liver, brain, and gastrointestinal tract that has material basis in heterozygous mutation in the SMAD4 gene on chromosome 18q21.2.
Identifier: DOID:0111543
Synonyms: generalized juvenile polyposis with pulmonary arteriovenous malformation; hereditary hemorrhagic telangiectasia with juvenile polyposis coli; JP/HHT SYNDROME; JP-HHT; JPHHT Syndrome; JPHT
Parent terms: is a juvenile polyposis syndrome; is a hereditary hemorrhagic telangiectasia
Evidence codes: IEA electronic annotation

Associated genes (1):
- smad4 (SMAD family member 4): implicated via orthology, IEA based on SMAD4 (Hsa)
